positive regulation of protein processing
Homo sapiens, Harmonizome dataset GO Biological Process Annotations 2015

Any process that increases the rate, frequency or extent of protein maturation by peptide bond cleavage. (Gene Ontology, GO_0010954)

Link: http://amigo.geneontology.org/amigo/term/GO:0010954
Set type: biological process

Genes (15):
CCBE1, C3, F12, ADAM8, ASTL, CLEC3B, NKD2, C6, MELTF, PLGRKT, KLKB1, RHBDD1, ANGPTL8, CNTN2, HPN
